glycosylphosphatidylinositol-mannosyltransferase I complex
Aspergillus nidulans FGSC A4, Gene Ontology annotations

A protein complex that is involved in the transfer of the four mannoses in the GPI-anchor precursor. In yeast S. cerevisiae this complex consists of Pbn1p and Gpi14p and in rat this complex consists of PIG-X and PIG-M.

Identifier: GO:1990529
Parent terms: is a mannosyltransferase complex; is a endoplasmic reticulum protein-containing complex
Aspect: cellular component
Evidence codes: IBA biological aspect of ancestor

Genes annotated directly (2):
- gpi14: part of, IBA
- pbn1: part of, IBA
